Disease: preretinal fibrosis
Species: Rattus norvegicus
Database: Alliance of Genome Resources disease annotations
Description: A membrane on the vitreal surface of the retina resulting from the proliferation of one or more of three retinal elements: (1) fibrous astrocytes; (2) fibrocytes; and (3) retinal pigment epithelial cells. Localized epiretinal membranes may occur at the posterior pole of the eye without clinical signs or may cause marked loss of vision as a result of covering, distorting, or detaching the fovea centralis. Epiretinal membranes may cause vascular leakage and secondary retinal edema. In younger individuals some membranes appear to be developmental in origin and occur in otherwise normal eyes. The majority occur in association with retinal holes, ocular concussions, retinal inflammation, or after ocular surgery. (Newell, Ophthalmology: Principles and Concepts, 7th ed, p291)
Identifier: DOID:2006
Synonyms: cellophane maculopathy; epiretinal membrane; ERM; macular puckering of retina; macular retinal puckering
Parent terms: is a degeneration of macula and posterior pole
Evidence codes: IEA electronic annotation

Associated genes (3):
- Timp1 (TIMP metallopeptidase inhibitor 1): marker via orthology, IEA based on TIMP1 (Hsa)
- Timp2 (TIMP metallopeptidase inhibitor 2): marker via orthology, IEA based on TIMP2 (Hsa)
- Timp3 (TIMP metallopeptidase inhibitor 3): marker via orthology, IEA based on TIMP3 (Hsa)
